Organism: Candida albicans SC5314
Source: Candida Genome Database phenotype annotations

Genes whose perturbation gives this phenotype (1):
- FOX2 (bifunctional hydroxyacyl-CoA dehydrogenase/enoyl-CoA hydratase): null, homozygous diploid, classical genetics PMID:17158734

Phenotype: utilization of carbon source: absent (palmitic acid)
Parent terms: is a utilization of carbon source: absent
